intermediate filament
Homo sapiens, Harmonizome dataset GO Cellular Component Annotations 2023

A cytoskeletal structure that forms a distinct elongated structure, characteristically 10 nm in diameter, that occurs in the cytoplasm of eukaryotic cells. Intermediate filaments form a fibrous system, composed of chemically heterogeneous subunits and involved in mechanically integrating the various components of the cytoplasmic space. Intermediate filaments may be divided into five chemically distinct classes: Type I, acidic keratins; Type II, basic keratins; Type III, including desmin, vimentin and others; Type IV, neurofilaments and related filaments; and Type V, lamins. (Gene Ontology, GO_0005882)

Link: http://amigo.geneontology.org/amigo/term/GO:0005882
Set type: cellular component
Association: gene-cellular component associations from curated gene annotations
Measurement: association by literature curation

Genes (70):
- FBF1 (Fas binding factor 1)
- UPP2 (uridine phosphorylase 2)
- KRT25 (keratin 25)
- MICAL1 (microtubule associated monooxygenase, calponin and LIM domain containing 1)
- PPL (periplakin)
- DSP (desmoplakin)
- DST (dystonin)
- KRT78 (keratin 78)
- KRT3 (keratin 3)
- SACK1H (scaffolding CK1 anchoring protein H)
- KRT79 (keratin 79)
- KRT85 (keratin 85)
- PKP2 (plakophilin 2)
- KRT76 (keratin 76)
- KRT74 (keratin 74)
- KRT75 (keratin 75)
- EPPK1 (epiplakin 1)
- INA (internexin neuronal intermediate filament protein alpha)
- KRT18 (keratin 18)
- NEFM (neurofilament medium chain)
- KRT9 (keratin 9)
- KRT5 (keratin 5)
- KRT6A (keratin 6A)
- RTN2 (reticulon 2)
- MACF1 (microtubule actin crosslinking factor 1)
- BBLN (bublin coiled coil protein)
- KRT13 (keratin 13)
- KRT36 (keratin 36)
- TCHP (trichoplein keratin filament binding)
- KRT86 (keratin 86)
- KRT77 (keratin 77)
- KRT20 (keratin 20)
- KRT80 (keratin 80)
- VMAC (vimentin type intermediate filament associated coiled-coil protein)
- HLA-DRB1 (major histocompatibility complex, class II, DR beta 1)
- CSNK1A1 (casein kinase 1 alpha 1)
- KRT72 (keratin 72)
- KRT6B (keratin 6B)
- EVPL (envoplakin)
- KRT8 (keratin 8)
- KRT81 (keratin 81)
- KRT84 (keratin 84)
- TLK2 (tousled like kinase 2)
- KRT14 (keratin 14)
- KRT1 (keratin 1)
- KRT73 (keratin 73)
- NCKIPSD (NCK interacting protein with SH3 domain)
- KRT83 (keratin 83)
- NEFL (neurofilament light chain)
- VIM (vimentin)
- KRT2 (keratin 2)
- KRT82 (keratin 82)
- PNN (pinin, desmosome associated protein)
- PKP1 (plakophilin 1)
- GFAP (glial fibrillary acidic protein)
- KRT10 (keratin 10)
- PLEC (plectin)
- BFSP2 (beaded filament structural protein 2)
- SYNM (synemin)
- SLC1A4 (solute carrier family 1 member 4)
- KRT7 (keratin 7)
- CLIP1 (CAP-Gly domain containing linker protein 1)
- NES (nestin)
- GPER1 (G protein-coupled estrogen receptor 1)
- PRPH (peripherin)
- KRT4 (keratin 4)
- BFSP1 (beaded filament structural protein 1)
- KRT17 (keratin 17)
- KRT71 (keratin 71)
- KRT16 (keratin 16)
